V(D)J recombination
Danio rerio, Gene Ontology annotations

The process in which immune receptor V, D, and J, or V and J gene segments, depending on the specific receptor, are recombined within a single locus utilizing the conserved heptamer and nonomer recombination signal sequences (RSS).

Identifier: GO:0033151
Synonyms: V(D)J joining; V-D-J joining; V-D-J recombination; V-J joining; V-J recombination
Parent terms: is a somatic diversification of immune receptors via germline recombination within a single locus
Child terms with annotated genes: immunoglobulin V(D)J recombination (4); T cell receptor V(D)J recombination (1)
Aspect: biological process
Evidence codes: IBA biological aspect of ancestor; IEA electronic annotation; IPI physical interaction; ISS sequence or structural similarity

Genes annotated directly (2):
- rag1 (recombination activating 1): acts upstream of or within, IPI with rag1, rag2 PMID:26548953; IPI with rag2 PMID:30061602 | involved in, IEA; ISS; IBA
- rag2 (recombination activating gene 2): acts upstream of or within, IPI with rag1, rag2 PMID:26548953; IPI with rag1 PMID:30061602 | involved in, ISS; IBA

Further genes annotated to more specific terms (3):
nhej1, prkdc, xrcc4
